Voltage-gated potassium channel Kv12.2 (KCNH3)
Therapeutic Target Database, literature-reported target

Gene: KCNH3
Synonyms: Voltage-gated potassium channel subunit Kv12.2; Potassium voltage-gated channel subfamily H member 3; KIAA1282; Ether-a-go-go-like potassium channel 2; ELK2; ELK channel 2; Brain-specific eag-like channel 1; BEC1
Class: Voltage-gated ion channel
Function: Pore-forming (alpha) subunit of voltage-gated potassium channel. Elicits an outward current with fast inactivation. Channel properties may be modulated by cAMP and subunit assembly.

Drugs by highest clinical status
Investigative: CX4 (inhibitor (gating inhibitor))
